Organism: Mus musculus
Source: Gene Ontology annotations (part 2 of 2)
Aspect: cellular component
Further genes annotated only to more specific terms: 21203
Evidence codes: IEA electronic annotation; ND no data

Genes annotated directly: is active in, ND, continued:
Gm10425, Gm1043, Gm10433, Gm10435, Gm10439, Gm10440, Gm10441, Gm10445, Gm10457, Gm10466, Gm10475, Gm10489, Gm10494, Gm10501, Gm10505, Gm10510, Gm10512, Gm10522, Gm10532, Gm10535, Gm10536, Gm10538, Gm10545, Gm10550, Gm10556,
Gm10558, Gm10564, Gm10584, Gm10614, Gm10631, Gm10635, Gm10636, Gm10643, Gm10646, Gm10660, Gm10677, Gm10680, Gm10685, Gm10687, Gm1070, Gm10701, Gm10706, Gm10710, Gm10732, Gm10745, Gm10775, Gm10778, Gm10785, Gm10789, Gm10790,
Gm10791, Gm10814, Gm10822, Gm10823, Gm10825, Gm10830, Gm10848, Gm10851, Gm10855, Gm10860, Gm10862, Gm10865, Gm10874, Gm1096, Gm10985, Gm11100, Gm11131, Gm11166, Gm11184, Gm11186, Gm11190, Gm11192, Gm11195, Gm11201, Gm11205,
Gm11209, Gm11210, Gm11211, Gm11216, Gm11217, Gm11228, Gm11232, Gm11234, Gm11250, Gm11264, Gm11266, Gm11267, Gm11269, Gm11274, Gm11280, Gm11300, Gm11309, Gm11314, Gm11335, Gm11337, Gm11339, Gm11342, Gm11351, Gm11364, Gm11365,
Gm11368, Gm11376, Gm11377, Gm11378, Gm11379, Gm11381, Gm11399, Gm11412, Gm11413, Gm11415, Gm11417, Gm11418, Gm11419, Gm11426, Gm11431, Gm11437, Gm11454, Gm11455, Gm11464, Gm11465, Gm11466, Gm11467, Gm11468, Gm11479, Gm11482,
Gm11493, Gm11494, Gm11496, Gm11497, Gm11505, Gm11508, Gm11513, Gm11515, Gm11520, Gm11521, Gm11525, Gm11527, Gm11528, Gm11529, Gm11532, Gm11535, Gm11536, Gm11537, Gm11538, Gm11548, Gm11551, Gm11571, Gm11579, Gm11583, Gm11586,
Gm11587, Gm11588, Gm11592, Gm11611, Gm11614, Gm11615, Gm11626, Gm11630, Gm11636, Gm11640, Gm11646, Gm11655, Gm11657, Gm11659, Gm11665, Gm11670, Gm11672, Gm11674, Gm11680, Gm11681, Gm11682, Gm11683, Gm11684, Gm11685, Gm11690,
Gm11691, Gm11695, Gm11697, Gm11706, Gm11707, Gm11712, Gm11713, Gm11715, Gm11716, Gm11722, Gm11723, Gm11724, Gm11725, Gm11729, Gm11731, Gm11734, Gm11738, Gm11739, Gm11747, Gm11749, Gm11750, Gm11751, Gm11752, Gm11753, Gm11754,
Gm11755, Gm11762, Gm11766, Gm11767, Gm11770, Gm11773, Gm11775, Gm11782, Gm11788, Gm11791, Gm11795, Gm11802, Gm11815, Gm11817, Gm11820, Gm11823, Gm11831, Gm11832, Gm11837, Gm11840, Gm11842, Gm11844, Gm11846, Gm11851, Gm11861,
Gm11872, Gm11884, Gm11899, Gm11915, Gm11917, Gm11924, Gm11939, Gm11940, Gm11944, Gm11948, Gm11958, Gm11959, Gm11963, Gm11967, Gm11981, Gm11986, Gm11992, Gm11998, Gm12000, Gm12018, Gm12022, Gm12023, Gm12027, Gm12031, Gm12037,
Gm12050, Gm12051, Gm12052, Gm12055, Gm12056, Gm12061, Gm12063, Gm12064, Gm12065, Gm12066, Gm12068, Gm12069, Gm12081, Gm12088, Gm12089, Gm12092, Gm12107, Gm12108, Gm12111, Gm12114, Gm12116, Gm12119, Gm12120, Gm12121, Gm12126,
Gm12127, Gm12128, Gm12130, Gm12132, Gm12144, Gm12145, Gm12146, Gm12147, Gm12148, Gm12150, Gm12153, Gm12154, Gm12158, Gm12159, Gm12160, Gm12167, Gm12195, Gm12199, Gm12200, Gm12204, Gm12205, Gm12207, Gm12212, Gm12214, Gm12223,
Gm12227, Gm12236, Gm12238, Gm12239, Gm12243, Gm12246, Gm12249, Gm12253, Gm12256, Gm12257, Gm12259, Gm12264, Gm12265, Gm12272, Gm12273, Gm12278, Gm12279, Gm12280, Gm12289, Gm12290, Gm12292, Gm12298, Gm12301, Gm12305, Gm12315,
Gm12316, Gm12319, Gm12320, Gm12324, Gm12325, Gm12333, Gm12336, Gm12339, Gm12343, Gm12347, Gm12348, Gm12349, Gm12352, Gm12364, Gm12371, Gm12374, Gm12381, Gm12395, Gm12405, Gm12406, Gm12409, Gm12410, Gm12414, Gm12415, Gm12426,
Gm12434, Gm12436, Gm12440, Gm12462, Gm12472, Gm12473, Gm12474, Gm12478, Gm12480, Gm12484, Gm12493, Gm12496, Gm12498, Gm12505, Gm12506, Gm12510, Gm12511, Gm12519, Gm12522, Gm12523, Gm12524, Gm12525, Gm12530, Gm12532, Gm12534,
Gm12536, Gm12542, Gm12576, Gm12580, Gm12589, Gm12590, Gm12594, Gm12596, Gm12600, Gm12610, Gm12629, Gm12631, Gm12637, Gm12648, Gm12649, Gm12660, Gm12668, Gm12670, Gm12678, Gm12679, Gm12681, Gm12682, Gm12688, Gm12690, Gm12694,
Gm12695, Gm12701, Gm12702, Gm12705, Gm12709, Gm12711, Gm12714, Gm12729, Gm12730, Gm12735, Gm12737, Gm12744, Gm12746, Gm12753, Gm12756, Gm12762, Gm12763, Gm12764, Gm12766, Gm12781, Gm12786, Gm12796, Gm12798, Gm128, Gm12801,
Gm12802, Gm12823, Gm12827, Gm12828, Gm12840, Gm12841, Gm12853, Gm12860, Gm12862, Gm12863, Gm12865, Gm12866, Gm12867, Gm12868, Gm12869, Gm12886, Gm12887, Gm12888, Gm12907, Gm12909, Gm12910, Gm12911, Gm12914, Gm12916, Gm12923,
Gm12927, Gm12930, Gm12932, Gm12946, Gm12949, Gm12951, Gm12953, Gm12958, Gm12968, Gm12970, Gm12971, Gm12972, Gm12973, Gm12974, Gm12979, Gm12981, Gm12984, Gm12996, Gm12999, Gm13001, Gm13003, Gm13008, Gm13010, Gm13016, Gm13017,
Gm13021, Gm13025, Gm13026, Gm13027, Gm13028, Gm13029, Gm13030, Gm13031, Gm13032, Gm13049, Gm13052, Gm13053, Gm13054, Gm13055, Gm13056, Gm13062, Gm13063, Gm13066, Gm13067, Gm13070, Gm13073, Gm13074, Gm13091, Gm13093, Gm13096,
Gm13115, Gm13133, Gm13173, Gm13174, Gm13175, Gm13180, Gm13184, Gm13185, Gm13189, Gm13191, Gm13199, Gm13200, Gm13203, Gm13205, Gm13206, Gm13209, Gm13211, Gm1322, Gm13236, Gm13256, Gm13257, Gm13262, Gm13264, Gm13270, Gm13291,
Gm13293, Gm13299, Gm1330, Gm13322, Gm13324, Gm13327, Gm13330, Gm13335, Gm13344, Gm13346, Gm13348, Gm13362, Gm13371, Gm13373, Gm13375, Gm13376, Gm13380, Gm13383, Gm13388, Gm13389, Gm13393, Gm13402, Gm13404, Gm13405, Gm13411,
Gm13412, Gm13417, Gm13425, Gm13427, Gm13441, Gm13442, Gm13446, Gm13449, Gm13465, Gm13467, Gm13470, Gm13479, Gm13480, Gm13481, Gm13485, Gm13490, Gm13496, Gm13497, Gm13523, Gm13524, Gm13528, Gm13530, Gm13536, Gm13544, Gm13553,
Gm13554, Gm13556, Gm13558, Gm13561, Gm13564, Gm13565, Gm13569, Gm13572, Gm13575, Gm13580, Gm13582, Gm13584, Gm13589, Gm13594, Gm13595, Gm13596, Gm13598, Gm13599, Gm136, Gm13601, Gm13605, Gm13609, Gm13610, Gm13613, Gm13617,
Gm13618, Gm13619, Gm13620, Gm13632, Gm13647, Gm13648, Gm13656, Gm13658, Gm13660, Gm13661, Gm13667, Gm13686, Gm13703, Gm13707, Gm13708, Gm13709, Gm13715, Gm13716, Gm13746, Gm13748, Gm13749, Gm13752, Gm13780, Gm13781, Gm13782,
Gm13790, Gm13793, Gm13794, Gm13799, Gm13802, Gm13807, Gm13814, Gm13816, Gm13817, Gm13822, Gm13833, Gm13837, Gm13838, Gm13839, Gm13840, Gm13849, Gm13850, Gm13853, Gm13855, Gm13856, Gm13860, Gm13861, Gm13869, Gm13889, Gm13905,
Gm13912, Gm13920, Gm13923, Gm13936, Gm13938, Gm13943, Gm13954, Gm13962, Gm13963, Gm13964, Gm13966, Gm13974, Gm13976, Gm13982, Gm13985, Gm13986, Gm13990, Gm13994, Gm13999, Gm14002, Gm14003, Gm14009, Gm14010, Gm14011, Gm14014,
Gm14015, Gm14019, Gm14023, Gm14024, Gm14029, Gm14040, Gm14041, Gm14051, Gm14055, Gm14061, Gm14062, Gm14064, Gm14089, Gm14091, Gm14092, Gm14093, Gm14095, Gm14100, Gm14102, Gm14104, Gm14110, Gm14114, Gm14120, Gm14135, Gm14144,
Gm14145, Gm14146, Gm14154, Gm14155, Gm14161, Gm14164, Gm14167, Gm14168, Gm14169, Gm14170, Gm14174, Gm14180, Gm14190, Gm14198, Gm14199, Gm14205, Gm14206, Gm14207, Gm14209, Gm14210, Gm14211, Gm14218, Gm14222, Gm14223, Gm14224,
Gm14225, Gm14228, Gm14232, Gm14235, Gm14236, Gm14241, Gm14242, Gm14243, Gm14244, Gm14246, Gm14249, Gm14250, Gm14252, Gm14254, Gm14255, Gm14257, Gm14258, Gm14260, Gm14262, Gm14264, Gm14271, Gm14272, Gm14273, Gm14275, Gm14280,
Gm14285, Gm14286, Gm14288, Gm14291, Gm14302, Gm14317, Gm14319, Gm14320, Gm14329, Gm14330, Gm14339, Gm14340, Gm14341, Gm14342, Gm14344, Gm14372, Gm14376, Gm14377, Gm14379, Gm14397, Gm14424, Gm14437, Gm14453, Gm14487, Gm14493,
Gm14505, Gm14507, Gm14508, Gm14540, Gm14546, Gm14547, Gm14549, Gm14553, Gm14565, Gm14573, Gm14582, Gm14616, Gm14618, Gm14634, Gm14637, Gm14640, Gm14641, Gm14642, Gm14661, Gm14662, Gm14664, Gm14684, Gm14696, Gm14697, Gm14703,
Gm14707, Gm14715, Gm14718, Gm14742, Gm14764, Gm14773, Gm14798, Gm14808, Gm14809, Gm14812, Gm14827, Gm14858, Gm14902, Gm14929, Gm14936, Gm14950, Gm14951, Gm14965, Gm14968, Gm14978, Gm15008, Gm15046, Gm15050, Gm15063, Gm15080,
Gm15082, Gm15083, Gm15091, Gm15092, Gm15093, Gm15097, Gm15099, Gm15107, Gm15114, Gm15122, Gm15123, Gm15124, Gm15127, Gm15128, Gm15138, Gm15156, Gm15178, Gm15199, Gm15200, Gm15202, Gm15208, Gm15218, Gm15221, Gm15222, Gm15226,
Gm15228, Gm15230, Gm15232, Gm15234, Gm15239, Gm15241, Gm15243, Gm15245, Gm15247x, Gm15261, Gm1527, Gm15271, Gm15287, Gm15288, Gm15295, Gm15298, Gm15322, Gm15323, Gm15325, Gm15334, Gm15336, Gm15337, Gm15339, Gm15340, Gm15343,
Gm15345, Gm15346, Gm15347, Gm15348, Gm15354, Gm15356, Gm15384, Gm15389, Gm15391, Gm15392, Gm15395, Gm15396, Gm15397, Gm15402, Gm15404, Gm15407, Gm15408, Gm15409, Gm15410, Gm15412, Gm15413, Gm15414, Gm15418, Gm15419, Gm15420,
Gm15423, Gm15445, Gm15457, Gm15458, Gm15461, Gm15462, Gm15469, Gm15471, Gm15472, Gm15473, Gm15475, Gm15478, Gm15479, Gm15485, Gm15486, Gm15489, Gm15491, Gm15492, Gm15498, Gm15499, Gm15503, Gm15509, Gm15511, Gm15512, Gm15513,
Gm15517, Gm15518, Gm15520, Gm15521, Gm15522, Gm15523, Gm15524, Gm1553, Gm15537, Gm15540, Gm15541, Gm15543, Gm15551, Gm15555, Gm15556, Gm15557, Gm15558, Gm15559, Gm15561, Gm15562, Gm15563, Gm15567, Gm15569, Gm15577, Gm15579,
Gm15581, Gm15582, Gm15584, Gm15589, Gm15591, Gm15592, Gm15594, Gm15597, Gm15600, Gm15601, Gm15611, Gm15612, Gm15614, Gm15619, Gm15622, Gm15627, Gm15628, Gm15629, Gm15631, Gm15632, Gm15634, Gm15637, Gm15640, Gm15641, Gm15642,
Gm15643, Gm15647, Gm15650, Gm15655, Gm15656, Gm15658, Gm15668, Gm15669, Gm15671, Gm15675, Gm15677, Gm15679, Gm15680, Gm15684, Gm15687, Gm15688, Gm15689, Gm15690, Gm15691, Gm15699, Gm15700, Gm15701, Gm15704, Gm15706, Gm15713,
Gm15716, Gm15718, Gm15721, Gm15722, Gm15723, Gm15726, Gm15729, Gm15731, Gm15734, Gm15736, Gm15742, Gm15749, Gm15751, Gm15755, Gm15756, Gm15759, Gm15762, Gm15764, Gm15774, Gm15775, Gm15777, Gm15792, Gm15809, Gm15810, Gm15813,
Gm15816, Gm15818, Gm15819, Gm15825, Gm15829, Gm15831, Gm15835, Gm15841, Gm15845, Gm15849, Gm15851, Gm15856, Gm15857, Gm15859, Gm15862, Gm15864, Gm15867, Gm15868, Gm15870, Gm15872, Gm15875, Gm15880, Gm15882, Gm15883, Gm15884,
Gm15890, Gm15891, Gm15893, Gm15894, Gm15895, Gm15898, Gm15904, Gm15906, Gm15907, Gm15908, Gm15910, Gm15911, Gm15912, Gm15917, Gm15918, Gm15929, Gm15932, Gm15934, Gm15938, Gm15939, Gm15940, Gm15941, Gm15942, Gm15945, Gm15947,
Gm15948, Gm15949, Gm15956, Gm15961, Gm15963, Gm15965, Gm15969, Gm15972, Gm15976, Gm15978, Gm15979, Gm15985, Gm15987, Gm15990, Gm15996, Gm15997, Gm15998, Gm15999, Gm1600, Gm16000, Gm16004, Gm16006, Gm16013, Gm16014, Gm16015,
Gm16019, Gm16023, Gm16024, Gm16028, Gm16031, Gm16033, Gm16034, Gm16035, Gm16036, Gm16041, Gm16043, Gm16045, Gm16048, Gm16049, Gm16052, Gm16054, Gm16055, Gm16058, Gm16059, Gm16062, Gm16063, Gm16064, Gm16068, Gm16069, Gm16075,
Gm16076, Gm16079, Gm16081, Gm16083, Gm16084, Gm16085, Gm16086, Gm16087, Gm16090, Gm16092, Gm16093, Gm16094, Gm16095, Gm16096, Gm16098, Gm16104, Gm16105, Gm16110, Gm16116, Gm16117, Gm16118, Gm16121, Gm16122, Gm16124, Gm16126,
Gm16130, Gm16131, Gm16132, Gm16135, Gm16137, Gm16141, Gm16142, Gm16143, Gm16144, Gm16145, Gm16146, Gm16151, Gm16155, Gm16156, Gm16160, Gm16161, Gm16169, Gm16170, Gm16172, Gm16174, Gm16175, Gm16178, Gm16180, Gm16183, Gm16185,
Gm16188, Gm16189, Gm16192, Gm16193, Gm16195, Gm16206, Gm16208, Gm16211, Gm16213, Gm16214, Gm16217, Gm16220, Gm16222, Gm16224, Gm16225, Gm16227, Gm16229, Gm16230, Gm16231, Gm16233, Gm16234, Gm16237, Gm16239, Gm16240, Gm16243,
Gm16246, Gm16248, Gm16249, Gm16251, Gm16253, Gm16262, Gm16263, Gm16267, Gm16268, Gm1627, Gm16271, Gm16272, Gm16275, Gm16277, Gm16279, Gm16280, Gm16282, Gm16287, Gm16291, Gm16294, Gm16295, Gm16299, Gm16302, Gm16306, Gm16308,
Gm16310, Gm16311, Gm16312, Gm16315, Gm16316, Gm16321, Gm16323, Gm16333, Gm16336, Gm16337, Gm16339, Gm16341, Gm16343, Gm16344, Gm16346, Gm16350, Gm16364, Gm16367, Gm16440, Gm1647, Gm16508, Gm1653, Gm16536, Gm16537, Gm16538,
Gm16540, Gm16548, Gm16549, Gm16552, Gm16553, Gm16554, Gm16555, Gm16559, Gm16564, Gm16565, Gm16567, Gm16568, Gm16576, Gm16577, Gm16578, Gm16579, Gm1667, Gm1715, Gm1720, Gm17266, Gm17745, Gm1979, Gm1992, Gm2018, Gm2044,
Gm2061, Gm2093, Gm2109, Gm2155, Gm2174, Gm2244, Gm2245, Gm2309, Gm2366, Gm2396, Gm2516, Gm2560, Gm2670, Gm2800, Gm2848, Gm2861, Gm2885, Gm2888, Gm2974, Gm3047, Gm30735, Gm3099, Gm3127, Gm3149, Gm3159,
Gm3164, Gm3230, Gm3235, Gm3269, Gm3279, Gm3287, Gm3289, Gm3294, Gm3331, Gm3336, Gm3363, Gm3364, Gm3371, Gm3402, Gm3409, Gm3411, Gm3415, Gm3424, Gm3453, Gm3455, Gm3476, Gm3486, Gm3510, Gm3512, Gm3513,
Gm3543, Gm3573, Gm3594, Gm3629, Gm3642, Gm3676, Gm3685, Gm3693, Gm3696, Gm3772, Gm3830, Gm3858, Gm3896, Gm3970, Gm4013, Gm4128, Gm4129, Gm4131, Gm4166, Gm4181, Gm4208, Gm4211, Gm4224, Gm42321, Gm4258,
Gm4262, Gm4265, Gm4278, Gm4279, Gm4285, Gm4319, Gm4409, Gm44113, Gm4419, Gm4425, Gm4473, Gm4489, Gm4524, Gm4532, Gm454, Gm4553, Gm4577, Gm4598, Gm4610, Gm4640, Gm4651, Gm4657, Gm4665, Gm4710, Gm4719,
Gm4755, Gm4779, Gm4793, Gm4814, Gm4827, Gm4847, Gm4861, Gm4871, Gm4872, Gm4884, Gm5091, Gm5092, Gm5095, Gm5099, Gm5106, Gm5111, Gm5113, Gm5114, Gm5118, Gm5144, Gm5148, Gm525, Gm527, Gm5432, Gm5458,
Gm550, Gm5524, Gm5533, Gm5544, Gm5546, Gm5565, Gm5591, Gm5592, Gm5602, Gm5608, Gm5622, Gm567, Gm568, Gm57858, Gm5795, Gm5796, Gm5797, Gm5800, Gm5862, Gm5878, Gm5890, Gm5901, Gm5916, Gm5941, Gm6116,
Gm6117, Gm6135, Gm614, Gm6150, Gm6209, Gm6213, Gm6217, Gm6225, Gm6249, Gm6270, Gm6277, Gm6297, Gm6309, Gm6329, Gm6370, Gm6410, Gm6416, Gm6507, Gm6556, Gm6566, Gm6567, Gm6569, Gm6598, Gm6602, Gm6619,
Gm6634, Gm6760, Gm6878, Gm6936, Gm6938, Gm6961, Gm6999, Gm7056, Gm7073, Gm7097, Gm7247, Gm7347, Gm7358, Gm7361, Gm7437, Gm7457, Gm7467, Gm7538, Gm7544, Gm7550, Gm7580, Gm7592, Gm7598, Gm7609, Gm7616,
Gm7628, Gm7694, Gm7995, Gm8013, Gm8024, Gm805, Gm8066, Gm807, Gm8094, Gm8113, Gm8122, Gm8127, Gm815, Gm8159, Gm816, Gm8179, Gm8220, Gm8229, Gm8246, Gm8247, Gm8257, Gm826, Gm8267, Gm8297, Gm831,
Gm833, Gm839, Gm8603, Gm8633, Gm867, Gm8797, Gm8947, Gm9, Gm9054, Gm9195, Gm94, Gm9484, Gm9530, Gm9602, Gm973, Gm9754, Gm9758, Gm9801, Gm9888, Gm9889, Gm9895, Gm9898, Gm9916, Gm9918, Gm9926,
Gm9932, Gm9968, Gm9991, Gml, Gml2, Gpalpp1, Gpank1, Gpatch2l, Gpr141, Gpr141b, Gpr146, Gpr153, Gpr162, Gpr39, Gpr82, Gpx8, Greb1l, Grep1, Grin1os, Grip1os2, Gsdmc4, Gse1, Gssos1, Gtsf1l, Gtsf2,
Gucd1, Gvin1, Gxylt1, Gxylt2, H2-T22, H2-T27, Haghl, Hapstr1, Hddc3, Heatr4, Heatr6, Heatr9, Hectd2os, Herc1, Herpud2, Hgh1, Hhipl2, Hhla1, Hmgb4os, Hmgxb3, Hnf1aos2, Hopxos, Hoxaas2, Hoxc12, Hrct1,
Hs3st2, Hs3st3a1, Hs3st4, Hs3st5, Hs3st6, Hspa12b, Hspbap1, Htra4, Hykk, I0C0044D17Rik, I730028E13Rik, I830077J02Rik, Ict1os, Ier5l, Iffo2, Ift88os, Igdcc3, Ighv1-62-1, Igip, Igkj2, Igkj3, Igkj4, Iglc3, Igsf23, Igsf6,
Il1rl2, Inafm1, Insyn2b, Ints15, Iqcc, Iqcf5, Iqcf6, Iqch, Iqcj, Iqck, Iqcm, Irgq, Itpr3os, Itprid1, Itpripl2, Izumo3, Jhy, Jkamp, Jkampl, Josd1, Josd2, K230015D01Rik, Kank4os, Kbtbd11, Kbtbd12,
Kbtbd3, Kbtbd4, Kbtbd8os, Kcnab3os, Kcnmb4os1, Kctd14, Kctd18, Kctd19, Kctd21, Kctd4, Kctd6, Kdm6bos, Kif16bos, Kirrel3os, Kis2, Klhdc4, Klhdc7b, Klhdc8a, Klhdc9, Klhl11, Klhl23, Klhl26, Klhl28, Klhl29, Klhl30,
Klhl32, Klhl33, Klhl34, Klhl35, Klhl38, Klhl4, Klhl5, Klrg2, Kplce, Krabd3, Krabd5, Krcc1, Krtap1-3, Krtap1-4, Krtap1-5, Krtap10-10, Krtap10-21, Krtap10-22, Krtap10-23, Krtap10-24, Krtap10-25, Krtap10-26, Krtap10-27, Krtap10-28, Krtap10-29,
Krtap10-30, Krtap10-31, Krtap10-4, Krtap11-1, Krtap12-20, Krtap12-21, Krtap12-22, Krtap12-23, Krtap13-1, Krtap13-20, Krtap13-21, Krtap13-22, Krtap13-23, Krtap15-1, Krtap16-1, Krtap16-3, Krtap19-1, Krtap19-2, Krtap19-3, Krtap19-4, Krtap19-5, Krtap19-9b, Krtap2-20, Krtap20-1, Krtap20-2,
Krtap20-20, Krtap20-21, Krtap20-22, Krtap20-23, Krtap20-24, Krtap21-1, Krtap22-2, Krtap24-1, Krtap26-1, Krtap27-1, Krtap28-10, Krtap28-13, Krtap29-1, Krtap3-1, Krtap3-2, Krtap3-3, Krtap31-1, Krtap31-2, Krtap31-3, Krtap4-1, Krtap4-13, Krtap4-16, Krtap4-2, Krtap4-20, Krtap4-21,
Krtap4-22, Krtap4-23, Krtap4-24, Krtap4-25, Krtap4-26, Krtap4-27, Krtap4-6, Krtap4-7, Krtap4-8, Krtap4-9, Krtap5-1, Krtap5-2, Krtap5-20, Krtap5-21, Krtap5-3, Krtap5-4, Krtap5-5, Krtap6-2, Krtap6-3, Krtap6-5, Krtap7-1, Krtap8-1, Krtap9-1, Krtap9-20, Krtap9-21,
Krtap9-22, Krtap9-3, Krtap9-5, Krtcap3, L3hypdh, Lactbl1, Larp4b, Lbhd2, Lce1b, Lce1c, Lce1e, Lce1h, Lce1i, Lce1j, Lce1k, Lce1m, Lce3a, Lce3c, Lce3d, Lce3e, Lce3f, Lce6a, Lcn10, Lcn6, Lcn8,
Ldlrad1, Ldlrad2, Lekr1, Lemd1, Leng1, Leng9, Liat1, Lin52, Lins1, Lipm, Lipo4, Litchi, Lkaaear1, Lncucc1, LOC102640985, Lonrf2, Lpcat2b, Lppos, Lratd1, Lrcol1, Lrit2, Lrit3, Lrmda, Lrp11, Lrrc10b,
Lrrc18, Lrrc20, Lrrc28, Lrrc31, Lrrc34, Lrrc36, Lrrc37, Lrrc37a, Lrrc42, Lrrc43, Lrrc47, Lrrc51, Lrrc56, Lrrc58, Lrrc63, Lrrc69, Lrrc7, Lrrc71, Lrrc72, Lrrc73, Lrrc74a, Lrrc74b, Lrrc75aos1, Lrrc75b, Lrrc8dos,
Lrriq3, Lrrn4cl, Lrtm3, Lsm12, Lsmem2, Lurap1l, Luzp2, Luzp4, Ly6g6f, Lypd6, Lypd6b, Lypd8l, Lypd9, Lyrm7os, Lyrm9, Lyset, Lysmd2, Lysmd4, Lzic, Maats1os, Mab21l3, Mab21l4, Macrod2os1, Magix, Manbal,
Mansc1, Mansc4, Map2k3os, Map3k7cl, Mapda, Mapk1ip1, Mapk1ip1l, Marchf10, Marchf11, Matcap1, Matcap2, Mbd3l2, Mcemp1, Mdfic2, Mdrl, Megf11, Mettl24, Mettl25, Mettl25b, Mettl26, Mettl5os, Mfsd11, Miip, Minar2, Mindy4,
Mipepos, Mir147, Mir17hg, Mir181a-1hg, Mir1a-1hg, Misfa, Misp3, Mkrn2os, Mocos, Morn1, Morn2, Morn5, Mpped1, Mpped2, Mrgpra2a, Msantd2, Msantd3, Msantd5, Msantd5f1, Msantd5f2, Msantd5f3, Msantd5f4, Msantd5f6, Msantd5f8, Msantd5f9,
Msantd5l, Msmb, Mss51, Mtag2, Mtcl3, Muc19, Muc3a, Mucl1, Mucl2, Mucl3, Mup11, Mxra8os, Myadml2os, Myocos, n-TSaga9, n-TStga1, N4bp2l1, Naaladl1, Nanp, Nat14, Natd1, Ncbp2as2, Nckap5los, Nek5, Neudnr,
Nfilz, Nhlrc4, Nhsl2, Nhsl3, Niban3, Nicol1, Nkapd1, Nkpd1, Nlrp14, Nlrp4a, Nlrp4b, Nme9, Nopchap1, Notum, Notumos, Noxred1, Nphs1os, Npl, Npw, Nr5a1os, Nrarp, Nrg3os, Nrip3, Nt5dc1, Nt5dc2,
Nt5el, Ntrn4it1, Nudt18, Nutm1, Nutm2, Nwd2, Nxpe2, Nxpe3, Nxpe5, Nxph4, Oacyl, Obox4, Ocstamp, Odaph, Odr4, Ogfod2, Ogfrl1, Olah, Oosp2, Oosp3, Or1x6, Or2d2b, Or6c204, Oser1, Osgin1,
Osgin2, Otud1, Otud6a, Pabir2, Pacrgl, Palm3, Paqr4, Pard3bos2, Pard3bos3, Parp12, Particl, Parvaos, Pate11, Pate12, Pate13, Pate5, Pate9, Pced1a, Pced1b, Pcnx1, Pcnx2, Pcnx3, Pcnx4, Pcp4l1, Pde8b,
Pdgfrl, Pdzd9, Pdzph1, Pdzrn4, Peli3, Pepf, Pex39, Phactr2, Phf24, Phf2os1, Phgr1, Phldb3, Phospho2, Phxr1, Phxr2, Phxr4, Phyhd1, Pierce2, Pigx, Pinlyp, Pip5k1bos, Pitpnm2os1, Pla2g10os, Pla2g12b, Pla2g2c,
Plac8l1, Plac9, Platr26, Platr7, Platr8, Plcxd1, Plcxd2, Pld5, Pldi, Plekha6, Plekhd1, Plekhd1os, Plekhg3, Plekhg4, Plekho2, Plekhs1, Plxna4os1, Plxna4os2, Pmepa1os, Pnma2, Pnma3, Pnma8a, Pnma8b, Pnpla1os, Polr1has,
Potefam1, Potefam3a, Potefam3c, Potefam3d, Potefam3e, Pou2af2, Ppdpf, Ppifos, Ppnr, Ppp1r14bl, Ppp1r14d, Ppp1r18, Ppp1r18os, Ppp1r27, Ppp1r36, Ppp1r37, Ppp2r2cos, Pramel13os, Prb1a, Prb1b, Prb1c, Prdm16os, Prkag2os1, Prkag2os2, Proca1,
Prorsd1, Proser1, Proser2, Proser3, Prp2, Prr12, Prr14l, Prr15, Prr15l, Prr16, Prr18, Prr22, Prr23a1, Prr23a2, Prr23a3, Prr23a4, Prr29, Prr3, Prr30, Prr32, Prr33, Prr35, Prr36, Prr9, Prrc2b,
Prrt3, Prrt4, Prss38, Prxl2c, Psg19, Psg20, Psg21, Psg23, Psg25, Psg26, Psg27, Psg28, Psors1c2, Ptchd1as, Ptf1aos, Ptprtos, Ptx4, Pwwp4c, Pwwp4d, Pxdc1, Qng1, Qser1, Qtgal, Qtman, R3hdm1,
R3hdm2, R3hdm4, Rab11fip4os1, Ramacl, Rap1gapos, Rapgef3os1, Rapgef3os2, Rapgef4os1, Rapgef4os2, Rapgef4os3, Rasl10a, Rasl10b, Rassf10, Rassf4, Rassf6, Raxos1, Rbakdn, Rbfa, Rbm33, Rbm43, Rcsd1, Rd3l, Rec114, Recql5os1, Redic1,
Redrum, Rergl, Rex1bd, Rfesd, Rgsl1, Rhox1, Rhox2b, Rhox2c, Rhox2d, Rhox2f, Rhox2g, Rhox2h, Rhox3c, Rhox3f, Rhox3g, Rhox3h, Rhox4b, Rhox4c, Rhox4d, Rhox4e, Rhox4f, Rhox4g, Rhox6, Rhox7a, Rhox7b,
Rhox9, Ribc1, Riiad1, Rlig1, Rmp24, Rmrp, Rmst, Rn7sk, Rnase10, Rnase11, Rnase12, Rnase13, Rnase9, Rnf141, Rnf170, Rnf214, Rnf225, Rnf26rt, Rnft2, Rnu11, Rplp1rt, Rprl2, Rprl3, Rprml, Rptoros,
Rsf1os1, Rskr, Rsph10b, Rsph14, Rspo4os, Rsrc2, Rsrp1, Rtl3, Rtl4, Rtl5, Rtl6, Rtl9, Rundc3b, Runx2os1, Runx2os2, Runx2os3, Rwdd2a, Rwdd2b, Rwdd3, Rwdd4a, S100a2, S100z, Sack1a, Sack1c, Sack1e,
Sack1f, Samd3, Sanbr, Sap30bpos, Sapcd1, Saxo1os, Saxo5, Sbk1, Sbk3, Scarletltr, Scarna10, Scarna13, Scarna17, Scarna2, Scarna3a, Scarna3b, Scarna6, Scarna8, Scarna9, Scgb1c1, Scgb2b11, Scgb2b12, Scgb2b18, Scgb2b19, Scgb2b2,
Scgb2b20, Scgb2b21, Scgb2b24, Scgb2b3, Scgb2b7, Scp2d1, Scpep1os, Sdr42e1, Sebox, Serf2, Sergef, Sertad4, Sfta2, Sh2d1b2, Sh2d7, Sh3rf3, Sh3tc1, Shcbp1, Shd, She, Shf, Shisal1, Shisal2a, Shisal2b, Shkbp1,
Shprh, Siglecl1, Sir2l1, Siral2, Skida1, Slain1os, Slc13a2os, Slc23a3, Slc23a4, Slc25a53, Slc35f1, Slc35f2, Slc35f3, Slc35f4, Slc35f5, Slc36a3os, Slc38a12, Slc38a8, Slc39a9, Slc49a3, Slc60a1, Slc60a2a, Slc60a2c, Slc68a1, Slc68a2,
Slc7a6os, Slfn4, Slfnl1, Slmapos2, Slx4ip, Slx9, Smbd1, Smc2os, Smco1, Smco2, Smco3, Smco4, Smg8, Smgc, Smim10l1, Smim10l2a, Smim11, Smim12, Smim13, Smim15, Smim17, Smim18, Smim22, Smim23, Smim29,
Smim3, Smim30, Smim33, Smim35, Smim41, Smim45, Smim7, Smim8, Smim9, Smlr1, Smyd5, Snhg14, Snhg18, Snhg7, Snhg9, Snora15, Snora17, Snora20, Snora21, Snora23, Snora24, Snora26, Snora28, Snora2b, Snora3,
Snora30, Snora31, Snora33, Snora34, Snora35, Snora36b, Snora41, Snora43, Snora44, Snora47, Snora52, Snora5c, Snora61, Snora73a, Snora73b, Snora74a, Snora75, Snora78, Snora7a, Snora81, Snord100, Snord104, Snord107, Snord11, Snord110,
Snord111, Snord118, Snord12, Snord13, Snord14a, Snord15a, Snord15b, Snord16a, Snord17, Snord19, Snord1a, Snord1b, Snord1c, Snord2, Snord23, Snord32a, Snord33, Snord34, Snord35a, Snord35b, Snord37, Snord38a, Snord42a, Snord42b, Snord43,
Snord45b, Snord45c, Snord47, Snord49a, Snord49b, Snord4a, Snord52, Snord53, Snord55, Snord57, Snord58b, Snord61, Snord64, Snord65, Snord66, Snord67, Snord68, Snord69, Snord7, Snord70, Snord71, Snord72, Snord73a, Snord73b, Snord8,
Snord83b, Snord85, Snord88a, Snord88c, Snord89, Snord90, Snord91a, Snord92, Snord93, Snord95, Snord96a, Snord98, Snord99, Snx22, Snx24, Sofu1, Sorbs2os, Sowaha, Sowahb, Sowahc, Sowahd, Sox19, Sox5it, Sox5os1, Sox5os2,
Sox5os4, Sox5os5, Sox6os, Spaca7b, Spag11b, Spag6, Spata17, Spata21, Spata3, Spata31d1a, Spata31d1b, Spata31d1c, Spata31d1d, Spata31d1e, Spata31e2, Spata31e3, Spata31e4, Spata31e5, Spata31f1e, Spata31f3, Spata31g1, Spata45, Spata6l, Spata9, Spats1,
Spdye4a, Spdye4b, Spdye4c, Speer1e, Speer1h, Speer1i, Speer1m, Speer2, Speer3, Speer4a1, Speer4a2, Speer4b, Speer4c1, Speer4c2, Speer4e1, Speer4e2, Speer4f1, Speer4f2, Spem2, Spindoc, Spink12, Spink14, Spint4, Spmap1, Spmap2l,
Spmip1, Spmip10, Spmip11, Spmip3, Spmip5, Spmip7, Spmip8, Sprr5, Spryd7, Srbd1, Srek1ip1, Sros1, Srrm3, Srrm3os, Ssmem1, Sspnos, St7l, Stamos, Stk35os1, Stkld1, Stpg2, Stum, Susd1, Susd4, Susd5,
Susd6, Synb, Szrd1, T2, Taco1os, Tagap1, Tango6, Tasl2, Tasor, Tatdn2, Tbc1d19, Tbc1d32, Tbrg3, Tbx3os2, Tcp11l2, Tcstv1a, Tcstv2a, Tcstv3, Tcstv5a, Tcstv7a, Teddm1a, Teddm1b, Teddm2, Teddm3, Tektip1,
Tent5d, Tescl, Tex13d, Tex16, Tex21, Tex29, Tex36, Tex38, Tex46, Tex47, Tex48, Tex50, Tex52, Tex53, Tex54, Tex56, Tex9, Tgds, Tgm5, Tgm7, Thap3, Thap4, Them6, Thumpd1, Thumpd2,
Tigd5, Timd7-ps, Tlcd5, Tm2d2, Tm2d3, Tma7, Tmc3, Tmc7, Tmcc3os, Tmco4, Tmco5a, Tmco5b, Tmco6, Tmed8, Tmem101, Tmem121, Tmem125, Tmem128, Tmem139, Tmem140, Tmem144, Tmem145, Tmem151a, Tmem151b, Tmem154,
Tmem156, Tmem158, Tmem161a, Tmem161b, Tmem164, Tmem169, Tmem171, Tmem174, Tmem179, Tmem181a, Tmem182, Tmem185b, Tmem191, Tmem196, Tmem200a, Tmem200b, Tmem200c, Tmem207, Tmem210, Tmem212, Tmem213, Tmem218, Tmem219, Tmem220, Tmem221,
Tmem222, Tmem229a, Tmem229b, Tmem232, Tmem234, Tmem236, Tmem238, Tmem238l, Tmem239, Tmem243, Tmem248, Tmem252, Tmem253, Tmem254, Tmem255a, Tmem255b, Tmem26, Tmem260, Tmem263, Tmem267, Tmem268, Tmem270, Tmem273, Tmem274, Tmem275,
Tmem35b, Tmem40, Tmem41a, Tmem42, Tmem45a2, Tmem45b, Tmem51, Tmem52, Tmem54, Tmem59l, Tmem60, Tmem61, Tmem62, Tmem68, Tmem69, Tmem72, Tmem74b, Tmem74bos, Tmem81, Tmem82, Tmem9b, Tmppe, Tmub2, Tnk2os, Tomm6os,
Top6bl, Topaz1, Toporsl, Tpbpb, Tpgs2, Trabd, Traj52, Trank1, Trav13-2, Trav13-4-dv7, Trav13-5, Trav13d-1, Trav13n-4, Trav14-1, Trav14-2, Trav14-3, Trav14d-3-dv8, Trav14n-3, Trav19, Trav3-1, Trav3-3, Trav4-2, Trav4-4-dv10, Trav7-1, Trav7-4,
Trav7-5, Trav7-6, Trav7d-4, Trav7n-4, Trav9-1, Trav9-4, Trav9d-1, Trav9n-4, Trim80, Trir, Trmo, Trmt13, Trmt44, Troap, Trp53i11, Trp73os, Trpc5os, Trpt1, Tsbp1, Tsen15, Tsga13, Tspan2os, Tsr3, Tssc4, Tstd2,
Tstd3, Ttc13, Ttc14, Ttc16, Ttc22, Ttc23l, Ttc24, Ttc27, Ttc32, Ttc33, Ttc34, Ttc36, Ttc39b, Ttc39c, Ttc39d, Ttc41, Ttc6, Ttc9b, Ttc9c, Tusc1, Tvp23bos, Tyw5, U90926, Ubald1, Ubald2,
Ube2uos, Ube4bos2, Ube4bos3, Ubfd1, Ubl4b, Ubtd1, Ubxn11, Ulk4, Umad1, Uqcc4, Ushbp1, Usp46os1, Usp46os2, Usp54, Vaultrc5, Vcf1, Vmn1r1, Vmn1r101, Vmn1r103, Vmn1r104, Vmn1r112, Vmn1r113, Vmn1r114, Vmn1r115, Vmn1r116,
Vmn1r117, Vmn1r118, Vmn1r119, Vmn1r12, Vmn1r120, Vmn1r121, Vmn1r122, Vmn1r123, Vmn1r124, Vmn1r125, Vmn1r126, Vmn1r127, Vmn1r128, Vmn1r129, Vmn1r142, Vmn1r149, Vmn1r152, Vmn1r157, Vmn1r158, Vmn1r159, Vmn1r160, Vmn1r167, Vmn1r168, Vmn1r169, Vmn1r170,
Vmn1r171, Vmn1r172, Vmn1r173, Vmn1r174, Vmn1r175, Vmn1r176, Vmn1r177, Vmn1r178, Vmn1r179, Vmn1r180, Vmn1r183, Vmn1r184, Vmn1r194, Vmn1r20, Vmn1r204, Vmn1r209, Vmn1r221, Vmn1r223, Vmn1r224, Vmn1r238, Vmn1r257, Vmn1r31, Vmn1r39, Vmn1r55, Vmn1r56,
Vmn1r57, Vmn1r58, Vmn1r59, Vmn1r60, Vmn1r62, Vmn1r63, Vmn1r64, Vmn1r65, Vmn1r68, Vmn1r69, Vmn1r71, Vmn1r72, Vmn1r77, Vmn1r79, Vmn1r85, Vmn1r88, Vmn1r90, Vmn1r91, Vmn1r94, Vps13b, Vwa3a, Vwa5b1, Vwa5b2, Vwde, Wbp1,
Wbp1l, Wdcp, Wdr20, Wdr20rt, Wdr25, Wdr31, Wdr38, Wdr49, Wdr64, Wdr86, Wdr88, Wdr89, Wdr95, Wdsub1, Wfdc8, Wsb2, Wscd1, Wscd2, Xkrx, Yae1d1, Ydjc, Ypel1, Ypel2, Ypel3, Ypel4,
Zbtb11os1, Zbtb8a, Zc2hc1a, Zc2hc1b, Zc2hc1c, Zc3h6, Zc3h7a, Zc3h7b, Zcchc10, Zcchc14, Zcchc24, Zdbf2, Zfand3, Zfand4, Zfhx2os, Zfp1001, Zfp1008, Zfp120, Zfp142, Zfp277, Zfp286os, Zfp3, Zfp33b, Zfp469, Zfp474,
Zfp593os, Zfp652os, Zfp688, Zfp696, Zfp781a, Zfp831, Zfp839, Zfp993, Zfyve21, Zmiz1os1, Znrd2, Zswim2, Zswim3

GO term: cellular_component
A location, relative to cellular compartments and structures, occupied by a macromolecular machine. There are three types of cellular components described in the gene ontology: (1) the cellular anatomical entity where a gene product carries out a molecular function (e.g., plasma membrane, cytoskeleton) or membrane-enclosed compartments (e.g., mitochondrion); (2) virion components, where viral proteins act, and (3) the stable macromolecular complexes of which gene product are parts (e.g., the clathrin complex).
Identifier: GO:0005575
Synonyms: cell or subcellular entity; cellular component
Child terms with annotated genes: protein-containing complex (7424); cellular anatomical structure (21936)
